Compounds and their targets, DGIdb
Organism: Homo sapiens

PETROSIOL A: PDGFRB (DTC)
CT-102: PDGFRB (TTD)
PMID25623274-Compound-WO2014132220C2: PDGFRB (TTD)
PMID28460551-Compound-2: PDGFRB (TTD)
SNN-0031: PDGFRB (TTD)
PMID25623274-Compound-WO2014132220C1: PDGFRB (TTD)
PAZOPANIB HYDROCHLORIDE: PDGFRB (TTD); KDR (TTD); KIT (TTD)
BECAPLERMIN: PDGFRB (agonist; ChEMBL, TEND, TTD, TdgClinicalTrial); PDGFRA (agonist; ChEMBL, TEND, TdgClinicalTrial); PDGFB (TTD)
RINUCUMAB: PDGFRB (inhibitor; ChEMBL)
CDP-860: PDGFRB (inhibitor; ChEMBL)
JI-101: PDGFRB (inhibitor; ChEMBL); EPHB4 (inhibitor; ChEMBL); KDR (inhibitor; ChEMBL)
PDGF RTK INHIBITOR: PDGFRB (inhibitor; GuideToPharmacology)
PDGF RECEPTOR TYROSINE KINASE INHIBITOR III: PDGFRB (inhibitor; GuideToPharmacology)
PDGF RECEPTOR TYROSINE KINASE INHIBITOR IV: PDGFRB (inhibitor; GuideToPharmacology)
IACS-9439: PDGFRB (inhibitor; GuideToPharmacology); CSF1R (inhibitor; GuideToPharmacology)
SOTULETINIB: PDGFRB (inhibitor; GuideToPharmacology); KIT (inhibitor; GuideToPharmacology); CSF1R (inhibitor; GuideToPharmacology)
KBP-7018: PDGFRB (inhibitor; GuideToPharmacology); RET (inhibitor; GuideToPharmacology); KIT (inhibitor; GuideToPharmacology)
DEXLIPOTAM: PDHB (TdgClinicalTrial)
DICHLOROACETIC ACID: PDK1 (DTC); GSTZ1 (PharmGKB); POMT2 (PharmGKB)
AZD7545: PDK1 (inhibitor; GuideToPharmacology); PDK2 (inhibitor; GuideToPharmacology)
OSU-03012: PDPK1 (inhibitor; ChEMBL, GuideToPharmacology, TTD); PDK1 (TdgClinicalTrial)
INGAP peptide: PFKFB3 (TTD)
PFK-158: PFKFB3 (TTD)
PFKFB3 KINASE INHIBITOR 69: PFKFB3 (inhibitor; GuideToPharmacology)
PFK15: PFKFB3 (inhibitor; GuideToPharmacology)
ECABET: PGA3 (TdgClinicalTrial); PGC (TdgClinicalTrial)
SUCRALFATE: PGA5 (inhibitor; ChEMBL); PGA3 (TEND, TdgClinicalTrial); FGF2 (TTD)
R7334: PGF (TTD)
SFLT-01: PGF (TTD); VEGFA (TTD)
TB-403: PGF (inhibitor; ChEMBL, TTD, TdgClinicalTrial)
GGTI-2418: PGGT1B (TdgClinicalTrial); FNTA (TdgClinicalTrial)
ALISOL A-23 ACETATE: PGR (DTC); NR3C1 (DTC); AR (DTC)
ESTRADIOL VALERATE/DIENOGEST: PGR (TTD)
MK-8342: PGR (TTD)
S-PRAnt: PGR (TTD)
CRIDANIMOD SODIUM: PGR (TTD)
PF-2413873: PGR (TTD)
TOSAGESTIN: PGR (TTD)
Nestorone transdermal spray: PGR (TTD)
ETHINYLESTRADIOL/DROSPIRENONE/PRASTERONE: PGR (TTD); ESR1 (TTD); AR (TTD)
